VEZT
Homo sapiens, miEAA, NPInter precursor

microRNAs (3):
hsa-mir-137 hsa-mir-32 hsa-mir-411
